microRNA set: mitochondrion distribution (GO:0048311)
Species: Mus musculus
Database: miEAA, GO Annotations indirect mature

microRNAs (36):
- mmu-miR-466l-3p
- mmu-miR-300-3p
- mmu-miR-539-3p
- mmu-miR-466e-3p
- mmu-miR-181a-5p
- mmu-miR-136-5p
- mmu-miR-362-3p
- mmu-miR-467g
- mmu-miR-24-3p
- mmu-miR-425-5p
- mmu-miR-410-3p
- mmu-miR-762
- mmu-miR-466a-3p
- mmu-miR-149-5p
- mmu-miR-466m-3p
- mmu-miR-7b-5p
- mmu-miR-879-5p
- mmu-miR-669f-3p
- mmu-miR-377-3p
- mmu-miR-381-3p
- mmu-miR-26a-5p
- mmu-miR-466o-3p
- mmu-miR-466f-3p
- mmu-miR-297b-3p
- mmu-miR-15a-5p
- mmu-miR-466i-3p
- mmu-miR-758-3p
- mmu-miR-340-5p
- mmu-miR-466d-3p
- mmu-miR-3473b
- mmu-miR-344d-3p
- mmu-miR-1a-3p
- mmu-miR-342-3p
- mmu-miR-344e-3p
- mmu-miR-329-3p
- mmu-miR-155-5p
